Gene list: PMC9727204-BSR-2022-0998 supp.pdf-59-DNMT1 DNMT1
Species: Homo sapiens
Database: Enrichr library Rummagene transcription factors
Study: PMC9727204
Set type: gene sets mined from supplementary tables of open-access papers
Resource: https://rummagene.com/

Genes (15):
- ICAM4 (intercellular adhesion molecule 4 (Landsteiner-Wiener blood group))
- TBC1D9B (TBC1 domain family member 9B)
- PPAN (peter pan homolog)
- MRPL4 (mitochondrial ribosomal protein L4)
- POLR2A (RNA polymerase II subunit A)
- IQGAP1 (IQ motif containing GTPase activating protein 1)
- EIF3G (eukaryotic translation initiation factor 3 subunit G)
- TYK2 (tyrosine kinase 2)
- MESD (mesoderm development LRP chaperone)
- DNMT1 (DNA methyltransferase 1)
- S1PR2 (sphingosine-1-phosphate receptor 2)
- ALDOA (aldolase, fructose-bisphosphate A)
- RAVER1 (ribonucleoprotein, PTB binding 1)
- PPAN-P2RY11 (PPAN-P2RY11 readthrough)
- WDR74 (WD repeat domain 74)
